Transcription factor: NANOGP8 (Nanog homeobox retrogene P8)
Species: Homo sapiens
Database: ChEA3, ARCHS4 co-expression library
Content: the 300 genes whose expression follows the factor's most closely across public RNA-seq samples

Co-expressed genes (300):
NANOG ABHD12B CRIPTO PHC1 L1TD1 ZFP42 TERF1 C13orf42 NR6A1 DPPA4 USP44 TRIM71 POLR3G AK4 PRDM14 DNMT3B HHLA1 RBPMS2 VRTN SEPHS1 CNMD PAICS HSPD1P14 MSH2 NKX1-2
SLC7A3 SINHCAF SNRPN SEMA6A ZSCAN10 SALL4 NPM1 LIN28A FGF4 G3BP1 APELA LRRK1 IDH1 HSPD1 CRIPTO3 NLGN4X CNOT4P1 CYP2S1 PSAT1 SKIL UGP2 CLDN6 BEND3 LDHB WDHD1
GPC4 ESRP1 HSP90AB1 CSE1L VASH2 POU5F1 ANKRD18CP LIN28B HELLS AASS ZNF729 VSIG10 OR10G1P SALL2 PHC1P1 HMGB3 XRCC5 OR2G2 HLA-DPB2 RPL39L CD24 QSER1 SLC16A1 PODXL SKA3
THAP12P5 TET1 NASP TENT5B CECR2 USP28 EPHA1 LIMCH1 ASS1P2 LRRN1 RCC2 JARID2 RRAS2 LARS1 MRS2 SET ZIC2 NODAL IGF2BP1 GPR176 GET1P1 AFG3L1P IGF2BP3 NUDT15 B3GNT7
BNIP3P17 MDN1 LSM12 ANOS1 CDC123 ZNF732 RAN KDM6A NLRP7 KRT8P21 H2AZ1 GLDC GINS1 LOC102724560 ATIC DNMT3A TJP1 BUB1B CLN8 FRAS1 ZIC3 JADE1 NLN BCAT1 IPO5
ADAMTS19 APEX1 FDFT1 PSIP1 DLGAP5P1 CXADR MAD2L1 ARID3B SUPT16H NANOGP2 NSD1 CDC6 FZD7 MCM3 SSB NAE1 PRDX3 NLRP2 PPAT HSD17B4 EIF4E LRAT ZNF121 TIMCC GABRB3
DCP2 DCPH1 TARS1 ANP32E SMARCC1 BEND4 HNRNPA1 MYLKP1 DNAJA2 EIF2S3 PDHB NARS1 DNA2 ZNF649 HNRNPA2B1 PHGDH MSH6 MAD2L2 GULP1 ELOVL6 TCP1 CHST4 TMEM167A STK26 LARP1
ILF2 TEAD2 CPSF3 RPL7L1P8 USO1 ADD2 DPPA2P4 BUB1 DLG3 MTA3 G3BP2 CRYGEP ACACA ZNF676 ZNF93 ROR1 SRP9 PSMB5 CCNC GDI2 ENAH FOLH1 CDCA7L LYPLA1 TRIML2
SPRY4 ORC1 PARPBP PSAT1P1 NAA15 ATP11C TSR1 MRPL3 PSMA2 DCAF13 CCT8 ACVR2B UGT3A2 MIS18A PAWR MTRNR2L10 BAG4 MAK16 ZWILCH CHEK1 TMEM41B DGKK AGO1 MAPK6 WWC2
SMPDL3B EIF3M ZIC5 IARS1 DTL ZNF589 RAB15 CEBPZ PSMA3 ADH5 NANOGP1 ETV4 TCF7L1 UNG GTF2E1 CASP3 NDC1 SERBP1 TMX1 ZNF532 THRAP3 NOLC1 DPPA2 HSPA8 FOXD3
EPHX3 SUMO1 HEATR1 GRB10 ERCC6L RFC3 DLGAP5 PRKCI HMGB1 SAE1 TXLNG SLC39A10 DSCC1 PRDX1 MTHFD2 HMMR SLC25A5 CCNB1 EIF4EBP2 GRID2 DHX33 CYCS USP9X NAV1 CDC25A
GAL PSMD11 KDM1A TPTEP1 TRMT112P7 REST AIDA PPP2R1B EIF4EP2 TUBB CCNG1 TLK1 PGAM1 MFAP2 EEF1E1 UTF1 RASL11B MYH10 RSL1D1 KCNH5 LARGE2 MTRNR2L6 GGCT GDF3 WDR75
